GO term: melatonin binding
Species: Rattus norvegicus
Database: Gene Ontology annotations
Description: Binding to melatonin.
Identifier: GO:1904408
Parent terms: is a binding
Aspect: molecular function
Evidence codes: ISO sequence orthology

Genes annotated directly (1):
- Nqo2 (N-ribosyldihydronicotinamide:quinone dehydrogenase 2): enables, ISO
